GO0070374 positive regulation of erk1 and erk2 cascade
Homo sapiens, miEAA, miRWalk GO mature

microRNAs (98):
- hsa-let-7a-5p
- hsa-let-7b-5p
- hsa-let-7d-5p
- hsa-let-7i
- hsa-let-7i-5p
- hsa-miR-1-3p
- hsa-miR-100-5p
- hsa-miR-101-3p
- hsa-miR-103a-3p
- hsa-miR-107
- hsa-miR-122-5p
- hsa-miR-124-3p
- hsa-miR-125b-5p
- hsa-miR-126-3p
- hsa-miR-128-3p
- hsa-miR-140-5p
- hsa-miR-143-3p
- hsa-miR-145-5p
- hsa-miR-146a-5p
- hsa-miR-146b-3p
- hsa-miR-148a-3p
- hsa-miR-148b-3p
- hsa-miR-149-5p
- hsa-miR-155-5p
- hsa-miR-15b-5p
- hsa-miR-16-5p
- hsa-miR-17-3p
- hsa-miR-17-5p
- hsa-miR-181a-5p
- hsa-miR-181d-5p
- hsa-miR-186-5p
- hsa-miR-18a-3p
- hsa-miR-18a-5p
- hsa-miR-191-5p
- hsa-miR-192-5p
- hsa-miR-193b-3p
- hsa-miR-197-3p
- hsa-miR-199a-3p
- hsa-miR-19a-3p
- hsa-miR-19b-1-5p
- hsa-miR-19b-3p
- hsa-miR-200b-3p
- hsa-miR-200c-3p
- hsa-miR-203a-3p
- hsa-miR-204-5p
- hsa-miR-205-5p
- hsa-miR-21-5p
- hsa-miR-215-5p
- hsa-miR-216a-5p
- hsa-miR-223-3p
- hsa-miR-224-5p
- hsa-miR-23b-3p
- hsa-miR-24-2-5p
- hsa-miR-25-3p
- hsa-miR-26a-5p
- hsa-miR-26b-5p
- hsa-miR-27a-3p
- hsa-miR-27b-3p
- hsa-miR-302d-3p
- hsa-miR-30a-5p
- hsa-miR-32-5p
- hsa-miR-320a-3p
- hsa-miR-320b
- hsa-mir-328
- hsa-miR-328-3p
- hsa-miR-330-3p
- hsa-miR-330-5p
- hsa-miR-331-3p
- hsa-miR-335-5p
- hsa-miR-34a-5p
- hsa-miR-372-3p
- hsa-miR-373-3p
- hsa-miR-375-3p
- hsa-miR-378a-3p
- hsa-miR-378a-5p
- hsa-miR-423-3p
- hsa-miR-424-5p
- hsa-miR-425-5p
- hsa-miR-433-3p
- hsa-miR-451a
- hsa-miR-483-5p
- hsa-miR-484
- hsa-miR-503-5p
- hsa-miR-505-3p
- hsa-mir-520c
- hsa-miR-520c-3p
- hsa-miR-590-3p
- hsa-miR-608
- hsa-miR-615-3p
- hsa-miR-708-5p
- hsa-miR-744-5p
- hsa-miR-769-5p
- hsa-miR-877-3p
- hsa-miR-9-5p
- hsa-miR-92a-3p
- hsa-miR-92b-3p
- hsa-miR-98-5p
- hsa-miR-99a-5p
